Organism: Homo sapiens
Source: Enrichr library PFOCR Pathways 2023
Set type: genes read from a pathway figure of a published paper
Resource: https://pfocr.wikipathways.org/

Genes (9):
RFC1, CA1, DHFR, MTR, MTRR, NR1I3, MTHFD1, MTHFR, TYMS

Gene list: PMC7284830 F1
Study: PMC7284830
